ganglioside biosynthetic process
Homo sapiens, Harmonizome dataset GO Biological Process Annotations 2023

The chemical reactions and pathways resulting in the formation of ceramide oligosaccharides carrying in addition to other sugar residues, one or more sialic acid residues. (Gene Ontology, GO_0001574)

Link: http://amigo.geneontology.org/amigo/term/GO_0001574
Set type: biological process
Association: gene-biological process associations from curated gene annotations
Measurement: association by literature curation

Genes (16):
ST6GALNAC4 ST6GALNAC6 ST8SIA6 B3GALT4 B4GALT6 C20orf173 ST6GALNAC5 ST6GALNAC3 ST3GAL5 B4GALT5 ST3GAL1 B4GALNT1 ST3GAL2 ST8SIA2 ST8SIA3 ST8SIA4
